Gene list: Crystalloid
Species: Homo sapiens
Database: Harmonizome dataset COMPARTMENTS Text-mining Protein Localization Evidence Scores 2025
Description: A transient, cytoplasmic organelle found in Plasmodium species that resembles a cytoplasmic inclusion body and whose function is poorly understood. Crystalloids form in ookinetes and disappear after ookinete-to-oocyst transformation. (Gene Ontology, GO_0044312)
Link: http://amigo.geneontology.org/amigo/term/GO:0044312
Set type: cellular component
Association: protein-cellular component associations from automated text-mining of biomedical literature
Measurement: association by text-mining

Genes (336):
FBF1, TTF2, F3, F7, CSRP1, INS, LCN2, OXT, KCTD11, VWF, NLRP3, SDC1, ACE, NPPA, GPT, IL6, CST3, THBD, ATP4A, ATP12A, SERPINC1, PLAT, PPP6R3, HAVCR1, MB,
ADAMTS13, TNF, PLG, IGFBP7, F8, POMC, ANGPT2, NPPB, IL10, AGXT, PIK3C2A, AMY1B, IL1B, CKB, CKMT2, CKMT1B, CKM, AMY2B, CXCL8, AMY2A, GPT2, SERPINE1, TIMP2, CPB2, GCG,
IL1A, SULT1A3, FABP1, SULT1A4, AMACR, SMR3B, RHD, KNG1, PRAC1, IL18, COCH, CSF3, ERAS, SELENOP, KLKB1, DLC1, TFPI, MPO, BMAL2, ENO2, TNNI3, ADM, F9, SELE, ACE2,
IL2, ICAM1, SST, FAM110A, IFNG, SENP8, F2R, GOT2, SERPINF2, HMGB1, NANOS3, CYP2C18, GPC1, CCL2, CD4, PTX3, ANGPT1, PTRH2, TLR4, ITGA2B, TRIM26, AVPR1A, PROCR, VCAM1, EDN1,
HRH2, SERPINF1, FABP2, AMBP, CD8A, HMGCR, ELANE, GP1BA, TTR, XDH, ESM1, AZU1, CDH5, BCHE, OSTF1, SHPK, S100B, CSF2, TEK, CALB2, SERPING1, PIM3, CA10, PNLIP, P2RY12,
PF4, INSL3, PF4V1, PROC, IL7, FN1, OGA, PTGS2, ITGAM, SLC5A2, CYP3A4, AQP2, RNASE11, CD34, IFNA17, IFNA14, RLN2, IL4, TMPRSS2, IL17F, ZNF160, F5, B2M, TGFB1, MINDY4,
IGF1, MMP9, SYP, IFNA16, IFNA10, IFNA21, IFNA7, IFNA6, IFNA8, IFNA5, ASPSCR1, SELL, IFNA13, FBL, CYP11B1, HPSE, CLCF1, IFNA4, AMN, ACHE, HPSE2, TIMP1, FLT1, TAC1, CD44,
THPO, P2RY1, GP6, PXDN, SERPIND1, IFNA1, IFNA2, MYH14, CEACAM5, ORM2, TLR2, MMP12, CD68, NR3C1, RNASE2, IL1RN, LEP, HSD17B8, PECAM1, PLPPR3, PXDNL, CMA1, PIM2, NR3C2, ORM1,
PEX11A, FGA, AGBL5, FCGR1A, CTSB, JUN, SLC12A1, ALPG, ADRB1, FRRS1L, AVPR2, MORC3, LBP, NCAM1, PLAU, REG1A, CXXC1, EGFL8, CCL3, A2M, TRAT1, IL13, HMOX1, SCGB1A1, NPPC,
AMH, PEX10, CYP21A2, HCAR1, PRL, HIF1A, CYP2C9, UBL4A, CXCL10, AGER, NFKB1, AGBL3, PDS5B, CEACAM8, HSPG2, CA5A, ADRB2, MAOA, CDYL2, PPL, ITGB2, BSG, AKT1, GAST, CD55,
CD163, CHGA, IL3, HPX, C5AR1, ALPP, SCO2, ADRA1D, TACR1, TBXA2R, CCL14, CASP3, MAOB, TGM1, BLMH, GAK, ENTPD2, TPO, TNNT2, LRP2, DHFR, PHF12, CUBN, CCL5, TREM1,
CD40LG, ALPL, TJP1, CYREN, SERPINA1, CREBZF, RETN, CER1, AOC1, UNG, PDPN, S100A9, PEX5, CIRBP, ALK, NEK3, MYOM2, OGN, IDH1, RYR1, DNAH8, EGF, GOLT1A, PEX13, TRIT1,
NT5E, TXNDC9, IL11, CREM, CYCS, AMIGO2, KRT18, TLR9, LTF, HSD17B12, NOBOX, TRAPPC10, GGPS1, PHC3, ALDH7A1, CCL4, LTA, CYGB, LRR1, UMOD, CES2, CD19, APP, P2RY13, JAK2,
SPINK1, LY96, DNASE1, COPG1, OSCAR, CALCR, OXTR, C3, EPX, DPP4, MTOR
